cerebellar nuclei of CbH
Mus musculus (genes given as human orthologs), Harmonizome dataset Allen Brain Atlas Adult Mouse Brain Tissue Gene Expression Profiles

Set type: tissue
Association: gene-tissue associations by differential expression of gene across tissues
Measurement: gene expression by in situ hybridization

High expression (641):
TAF7L, ABCB10, ANKRD22, GPR39, RAD23A, AGTR2, PKLR, MOCOS, RAD21, SLC10A1, ESRRB, NUP37, SMC1A, DGLUCY, HAS1, SPRY4, BRME1, ESRRG, N4BP3, ATF1, SPOP, PDE6H, TTC39B, NOPCHAP1, CDK8,
FAM91A1, RHOT1, ASXL1, MSANTD4, DNAAF19, LOC100132146, RFT1, BPHL, ERBIN, TDRP, NOP10, CNTFR, FGF18, VWC2, OOSP2, TMEM184C, NR0B2, NPRL3, CIMIP4, INO80C, ZNF585A, FAM78A, ST8SIA1, CEP295, WDR36,
ZFP62, TRIM14, TIMM8A, XPO4, WDR59, STK24, CHST2, PDCD10, C6orf47, RCBTB1, OGDHL, DOCK9, PBX1, BPIFB2, NUP153, HCFC1R1, CNOT11, RIIAD1, SLC36A1, UNC13D, UACA, MAP7D1, TSNAXIP1, MARK1, SIAE,
PNPLA3, CATSPER2, NDUFB6, MECR, RFTN2, FBXO40, PIDD1, LRRC1, COG7, IGF2R, DDX1, RHOQ, CFAP263, HEATR5B, RHPN2, HINFP, PROX2, ARG2, F5, DDX17, CHGB, YIF1A, F9, LRFN4, LTBP3,
RUVBL1, ACYP2, CHP2, UFM1, NKAPL, DBI, TPCN1, LRIF1, SEC14L3, MRM1, SERPINA9, ACSL6, ITGB1BP2, CYB561A3, VEGFC, ATP1A4, C5orf47, C14orf39, HECTD1, BOLA3, SLC6A17, ARL13A, CHCHD7, TXN, PALS1,
PRKAG1, PCK1, VAX2, ABCG1, CYP4A11, ANKRD53, HAS3, TREML2, UBTD1, VPS9D1, GP2, PES1, NDUFB3, ANKS1A, VEGFD, RENBP, MPP7, MRPL34, TTF2, OR1M1, FCMR, CLDN14, CCDC14, TRIM45, CPEB3,
ADAMTS4, H1-0, LRIG2, ABCC10, FITM2, TNFSF13B, FGF1, ELOVL5, IFT20, PDHX, INHBB, BANF1, TAF1C, CNOT2, TMEM230, PGM3, METTL16, SELENOI, ST3GAL6, PABPC1L, BNC2, KAZALD1, LAMTOR3, PLEKHO1, PAN2,
MRPS18A, FUNDC2, NXPH4, MMP20, ADCK2, SLC25A46, HCCS, PLAAT1, GOLIM4, FRAT2, TRIM17, CCR1, MRPL3, RAI2, PDE12, AP5S1, SERPINI2, TMEM127, PTGFR, FKBP7, COQ10A, TEN1, CCR7, NCAPD2, TMEM202,
ACOX2, SAT1, APOL2, NOL8, SPACA9, GLTPD2, MGAT3, ELOVL7, SH2B1, KCNC1, PRR15, THNSL1, STMN2, PLEKHG6, PLCH2, CABYR, IL12RB2, SAXO6, RRP1B, CADM3, CCPG1, HHEX, ATN1, CEP43, TRMT2B,
MPP3, MIGA1, ASTN2, KIFC3, ZBTB26, LRRC59, VEGFA, CCNI, C8B, ZCWPW2, ARMH4, SLC16A8, DIDO1, FHAD1, PHACTR3, STK35, DOK3, PADI3, ITGB3BP, ARFIP1, PIEZO1, PITRM1, LRRC18, CLIC3, SMAD7,
MPC2, CD37, MON1A, KCNJ10, PHACTR4, ADGRA3, SPIRE2, LRRC10B, ST3GAL2, GBF1, COMMD7, MOB1B, GSKIP, RILP, GFER, IFFO1, RNF146, PC, PVALB, TMEM256, PABIR1, TRAF3IP3, B9D1, SLC31A1, KCNG4,
S1PR2, S100A14, DUSP5, DELE1, CARD9, STK36, HSD17B12, NEK4, BLNK, UBE2C, APPL2, RRAGB, CCL20, ERBB3, SNRNP25, ACADSB, SLC16A1, GBGT1, NMNAT1, PCDHB11, ESAM, STEAP4, MAP7, EFCAB14, MAX,
TMEM91, INPP5B, DRC5, FMC1, C1orf116, H2AJ, KLF3, ZFTRAF1, NABP1, MMP24, CLCA4, GIT2, CHN2, ACOT13, CABLES2, CHERP, PEDS1, COL18A1, CEP295NL, DOK1, PCDHGB5, CCDC126, RNF34, ODF2, NREP,
GRSF1, CROT, CERK, OFD1, GANC, BHLHA9, RHBG, TNFSF12, PMM2, FNBP1, MFAP3L, RINT1, CCDC85B, TCHP, VIPAS39, ZDHHC3, ARRB1, SALL2, DPF3, STK11, VGLL3, INPP5E, B3GNT4, PRMT3, LYPLA1,
PCF11, KNDC1, PPP2R5B, RPGRIP1, FNDC8, FABP2, C3orf62, NDUFA3, PTRH1, TULP1, HMBOX1, CHD7, PITPNM1, CBLN1, MRPL17, ANKRD34B, RPS6KA1, CFD, PLA2G4E, RBAK, CDK12, KANK4, NOG, TMEM151B, ZFP36L1,
ACOT2, HHATL, PPP1R14B, MTCH2, GAS2, ASPH, HIGD1B, S100A1, EPHA2, CKM, CORO2B, TSEN54, NFE2, PCDHGB2, PYCR1, CFAP107, ST8SIA2, SNRK, TTLL5, GP1BA, DNAJC12, FAM161B, CABP7, HADHB, PPP2R2D,
H4C16, CTNNBIP1, TGFBRAP1, CA7, FOXF1, GPX4, DNM3, UGGT1, TBC1D9, DVL2, ITPRIPL2, SPMIP3, FBXO24, F2RL3, THAP12, ENPEP, GRIN2C, BNIP5, RNF112, COG6, SIRT2, PSPC1, TPRA1, CCDC120, NEUROD1,
SPATC1, MAD2L1BP, RNF19A, GPR119, ASTE1, MEDAG, CAPN2, SNORC, PHLDB1, CEP76, ANAPC11, TXLNA, TCAP, KYAT3, KCNJ11, CD2AP, STARD9, ZBTB44, OARD1, CSAD, ACTR6, AOC2, MFAP4, PLA2G7, CACNG7,
POLR1E, LIAT1, CWF19L2, HMGXB4, DIP2A, DMC1, MTCL1, EXPH5, PSTK, ABLIM1, NIT1, VGLL1, OR8I2, PIGM, POU4F2, PELP1, MYOM2, TTC23, APOO, IL12B, CYTH1, SRGAP2, ZBBX, IL17RE, XYLB,
NOM1, NECTIN4, LRRC20, XAB2, ADGRF3, ESRP2, IFNB1, EMC7, OTC, THSD7A, CDH15, ZNF12, YIPF6, GLP2R, C1orf21, KCNK6, ANKRD9, HSD17B1, DPYSL3, SACM1L, WTAP, SLC25A13, ZNF8, TMEM94, OTOG,
GRID2, CAD, RRN3, NDUFA1, EIF3J, CALN1, ASPRV1, SELENOP, TIGAR, POLR3GL, FADS6, ZNF687, COQ6, SPRR3, SPRY3, PRKAA1, SYNE1, NIPAL1, FOXP3, NUMB, ZCCHC2, DHRS13, SPATA22, PNPLA7, OLFM4,
MZT1, SUN3, MFRP, GTPBP8, TATDN3, RASGRP4, USP36, PAXBP1, SKA2, RIBC1, FBXL9P, SLC7A8, TDP2, GOLPH3, PACSIN2, DTNA, ZKSCAN8, RGS13, STEAP2, TRIM71, TMEM174, PID1, ITGB2, MS4A1, TMBIM1,
WARS1, COX6B2, TSEN15, CDC42BPA, PRMT9, ZIC2, JPT2, ALS2, ZNF219, CDKN2AIP, GLUL, SPATA6, PREB, OR4E2, PPIG, IL40, GARIN1B, PAGR1, HOXD8, BRD10, GID8, RAP1GAP2, TCAIM, PTCD3, ZNF397,
CD164L2, TMEM185A, DDA1, OGG1, MED20, PTCHD4, SOS1, SAXO2, CPM, TOMM40L, TNMD, TRAK1, LOC101928991, MCOLN1, C18orf32, ETV1, QRSL1, STX8, EPN3, ZNF354C, ECHS1, KRT222, SIX2, CGRRF1, BLM,
GNPDA1, ARHGEF19, NLRP10, RBMX, ATP2B3, TREH, WSCD2, PPP1R18, DMRTC2, CRB2, CBLN3, RNF19B, BPIFA2, LRRC8A, GPR68, BOD1L1, NUDT12, SUSD6, MRPL16, CD300A, MLPH, GLI2, SERPINF1, ZNF787, RIMS1,
ZFYVE9, KLHL38, FBXL15, SLC25A33, RAB38, HELQ, PTPRC, SLC60A2, MSH4, MTUS2, NR6A1, EAF1, GRM4, SLC12A2, PPM1B, VWA8

Low expression (640):
TGFB1I1 BDNF SLC44A3 IGSF1 IL36R PDE4B KCNA5 RXFP3 MYOCD FANCL CD300LD ABCB7 TLR9 P2RY12 GNG2 CASD1 SFRP4 CDH13 SSPN CNGA4 ANO2 DMWD KEL TRPC4 VPS11
ATF7 CERS5 LRRC10 CNTN5 SCN3B RNASE2 EPCAM ALDOB STX1A LRATD1 PGAP1 OTULINL SLPI PCDH18 RPS27L NPY1R PCDHA1 VKORC1 YY1 GALNT14 SINHCAF CRABP2 BRINP3 RASGRP2 GFRA3
ARHGAP4 RFC3 TMEM45B HMBS CD180 VWA5A GRM7 HTR1A CDC25C HSF2 PMS1 CISH FOSL2 CWH43 NPHP1 TNFSF13 NCK2 AARSD1 CD163 S100A6 UTP4 TRIM27 RNASE9 AP2A2 SENP7
C1S TLR2 KIF15 FXYD7 BORCS5 PPP6C PRKCA COMMD10 NPY CHAC1 FOXA1 CCDC15 PCDHA9 LGALS12 CACNA1E ITGA11 S100A10 DKK3 CENPM OPRM1 CCN3 CNTNAP3 AHRR KCNQ5 THNSL2
SMAD5 ANPEP ZNF250 SLC35F5 MED1 TTC14 MYCBPAP PAXX DCAF7 SEMA5A KCNK2 SPACA3 PTPN1 NUP58 TRPV1 LCTL NFKB2 FZD2 SYNPR GP1BB PYGM LSM12 NHERF4 FCGR2B PTPRH
HNMT LHFPL2 PRRC2B PEX12 SAG FHL5 SEMA3D EIF4ENIF1 DSC2 ARL6 SUPT6H SPIDR CDC14A CD19 NADSYN1 SEC61B AVPR1A ATOH8 LRTM1 CALHM5 SLC26A5 ATG9B PRKAR2B UBE2K SUSD2
PLEKHM1 GABRA4 PDE1A UGT2B17 MSLN PPP1R14C CBLN2 EDN2 PCDHA5 EPB41L4B ZNRF1 EGR1 FAH RNF151 CDRT4 RNF183 MEGF6 KAT8 ENTPD1 TENT2 FMO1 TIMP2 SLC8A1 PRG2 ZMYM3
SPCS2 TGFB1 TMEM79 ARHGDIA IL1RAPL1 ASB15 SNAI3 ALKBH3 SHISA9 GABPA LINGO2 LPL LAT2 RPL3L DDX39B ZDHHC2 SH3PXD2B MSR1 DLX6 GPER1 NTSR1 WFDC9 PCDHA3 HYAL1 BCL11A
CA3 LRRC42 ILKAP SLC33A2 RAB17 HERC1 NME3 ARPC3 CHMP6 LRATD2 ACP2 CHSY1 CHMP2A BCL11B CSN3 SREBF2 SRSF3 TRIM39 CARTPT ADCY6 ERP44 AWAT2 RALBP1 BCL3 GADL1
C2CD4A DMTF1 CCDC83 LMAN1L KCNJ2 ERC2 KRT17 PTRH2 MOSPD3 CNIH3 BTBD16 SPAG11B EEF1B2 OR51F2 FBXL6 PDLIM7 F2RL2 NPAS1 PRKACB GALNTL6 UNC13A CHAC2 NYX B3GALNT1 LIX1
ALDH3B1 GJB4 LY6H CRYL1 HTATIP2 DISP3 LZTS3 POLD1 CNN2 MIOS CXADR DSG4 VN1R4 STYXL2 PARVG N4BP1 OBP2B TMEM40 MAP1S GPRASP3 SBF2 FCRL5 AFF4 CLCC1 PLPP2
GPR85 SELP CHRNA2 TIPE3 SRMS IRGC TWIST2 COL25A1 TMPRSS7 ADCYAP1 HPDL CYB561D2 PTGS1 CHUK LSM6 TMLHE PLB1 SPRED3 CHRM4 CPNE4 USP19 C19orf53 ATP8A1 BRCA2 MICU2
IFT27 VSIR NCOA5 OR13C8 PTP4A3 RBBP9 INPPL1 BAIAP3 SP4 RAB3B CNGB3 TSEN34 MBD3L1 HNRNPD NDC1 VDR LOX POLR1G XIRP2 ASNSD1 CBX5 USP11 MYO3B AFM FREM2
TUT1 CNTN4 ZFP36 SEMA3C PTH2R EGFL7 ARF3 OCIAD2 VAMP5 CLEC4G PPP1CA EBI3 SSR2 CD1D SNCA GTF3A XRCC3 IL21 GPR19 CD79B PPP1R1A SLC50A1 PLEKHA3 HTR2A ASB4
PFN4 DONSON IFT74 ENC1 NECTIN3 SNCAIP MBL2 CDH11 ABCC12 PTPRT JCAD EPN2 DAPK1 ABCB11 PSME1 MSL3 CAPZA3 DGKB MAGOHB LRIT2 AGR2 KLK5 PSD CRNKL1 RXRG
SLC35F2 MBOAT7 AQP8 KDM5A CIMAP1A MMP16 IGDCC3 TRA2B HAND1 SOX12 NKAPD1 CADM1 LYPD6 TXNDC17 CYB5A OR6N1 MRPL50 LYPD3 LCT PTX3 DDB2 TRAK2 SLC16A3 BET1 AHCTF1
PTPRN ICA1L CCNE2 GNB1L TMTC4 CDC14B GJB3 VPS13C CXCL2 CHD1L PCDHGA11 IL1R2 ADH5 REST DPF1 C12orf57 FBXO25 FNDC3A CYP4F22 SRD5A1 BMP10 SIGLEC10 CWC15 PCDHA10 ZMYND15
LRRC45 MARVELD1 PAMR1 TAPBPL COL6A2 ARPC1B SAMSN1 NCAPG SLC14A2 TCTN3 LRRC25 MTIF2 ATP1B4 SATB1 DPEP2 RNF138 KCNIP1 CAPN13 CDO1 SMARCA4 LMLN ACTN1 SETD1A UBQLN2 CACNA2D1
PPP1R9A P2RY10 IRF8 KAT7 KEAP1 SERPINA1 RNF186 CSN2 MYO1G MIOX DDR2 ZDBF2 SEMA4F TRHR BRD3 HELT PSMB8 SYN2 CD80 PSAPL1 GOLGA7 TMC1 VGF ARVCF SIDT1
KCNH3 ASTN1 CMBL NFRKB THBS3 CASP2 RDH10 TMEM50A DBR1 GPD2 B4GALT3 DOC2A RNF144A IKZF4 ZMYM5 CHRNA5 EYA2 NAA16 TEX36 MCFD2 LCN6 SLX9 CEP170 TAC3 USP21
CRYBB1 ART5 GPS1 WDR74 PYY PNRC1 USP12 RPS25 HEPHL1 CAMK2A SNU13 MYOT ABI2 ZFR2 C18ORF21 CMTR1 CRH GALNS SLC16A10 GABRA2 SRPX WNT8A RPAP3 PPIH OR6F1
TACR1 FBXO45 RPL30 SAA2-SAA4 RCC1L SLC13A5 EMILIN2 JPT1 FBXL16 OPN1LW ARNT2 OLFM2 HNRNPAB TMEFF2 MTARC2 MARCKSL1 L1CAM BPIFB4 KCNT2 PFDN5 NRP1 CACNA1B SLC35A1 BSPRY KCTD4
MTMR10 LIMS2 C1D RTL1 PLGRKT CHRM1 CD83 CLEC10A ARPC1A CHSY3 PCDHA11 CDKN2C LMO1 NT5DC1 LMNA PCDHA12 HPCA ARHGAP19 DCP1B PODNL1 LAMA4 MATK RHAG CDH4 CRTAC1
IST1 IL1RN GDPD3 NOXA1 NUP205 CAPS2 DYNLL1 VPS35 DTYMK FGA CTSS SFT2D1 GRP IGF1 GABRB3 SPATA16 ANKRD61 PLAUR GCH1 PIGY F10 USHBP1 RTL5 PLAC8 TP53BP1
FERMT2 FUCA2 MACIR LYPD1 ZNF263 GMPR GALR2 TTC7A FCF1 CAV2 PRELID1 LRFN3 UBE2E3 TMOD3 TBC1D14 LRRC15 C1QTNF6 DICER1 CDCA4 SLF2 ACP7 EME1 FAM161A TOP2A ATOH1
BAK1 SLC30A1 NTF3 HPCAL4 PCDH19 GGCX COPZ1 HPX SLC25A32 DCC PRKAG2 FAM76A MICOS10 COPZ2 TP53INP1
